GTP binding (GO:0005525)
Caenorhabditis elegans, WormEnrichr library Coexpression Predicted GO Molecular Function 2018

Set type: genes predicted for the term from their co-expression with genes already linked to it

Genes (124):
aakb-1 aex-3 ags-3 alr-1 aqp-2 arf-1 atat-2 atf-2 atf-6 C17H11.6 cap-1 cap-2 ced-10 ceh-20 ceh-32 ceh-48 ceh-88 cfz-2 cnb-1 cog-1 cpna-5 cst-1 cwn-2 cyn-5 daf-19
dct-1 dep-1 dlg-1 dpy-27 dpy-30 dsh-1 efn-2 egl-30 elof-1 elt-6 epc-1 exc-4 exc-9 eya-1 F10E7.9 F47G4.4 fox-1 garr-1 gldi-4 gna-1 goa-1 gtf-2A2 hbl-1 his-71 his-72
hmg-1.2 hrpa-1 hrpa-2 hst-3.2 htz-1 ife-2 ife-4 jmjd-3.1 klc-2 ldb-1 let-526 let-60 lgg-2 lgl-1 lsy-2 lsy-22 madd-2 maea-1 mapk-15 marc-4 mbk-2 mec-8 mig-10 mig-15 mig-2
mls-2 nono-1 nsy-4 pat-9 pha-4 pkn-1 pmk-1 pmk-2 pmk-3 pptr-1 pros-1 ptp-3 puf-9 rab-14 rab-19 rab-28 rabr-1 rgl-1 rgs-1 rho-1 sad-1 sec-61.G sek-1 snf-1 sox-2
sucl-1 sup-12 syd-1 syd-2 syd-9 syg-2 T10B5.4 tbb-4 tli-1 trpp-1 tth-1 ttyh-1 ugt-50 unc-108 unc-115 unc-120 unc-129 unc-130 unc-18 unc-5 unc-86 unc-97 Y54G11A.9 zfp-1
